Organism: Schizosaccharomyces pombe
Source: PomBase single-locus phenotype annotations

Genes whose perturbation gives this phenotype (3):
- hsk1 (Dbf4(Dfp1)-dependent protein kinase Hsk1): hsk1-1312 (amino_acid_mutation, Not assayed or wild type, microscopy) PMID:11027263
- hst4 (histone deacetylase, Sirtuin family, NAD-dependent Hst4): hst4delta (deletion, microscopy) PMID:10512858
- rad3 (ATR checkpoint kinase Rad3): rad3delta (deletion, microscopy) PMID:1594599

Further genes annotated to more specific terms (4):
- pds5 (sister chromatid cohesion factor Pds5)
- nse1 (Smc5-6 complex ubiquitin-protein ligase E3 subunit Nse1)
- crm1 (karyopherin/importin beta family nuclear export signal receptor Crm1)
- nse2 (Smc5-6 complex non-SMC SUMO ligase subunit Nse2)

Phenotype: inviable elongated vegetative cell with fragmented nucleus
A cell morphology phenotype in which a vegetatively growing cell is inviable, is elongated, and contains a nucleus that is broken into small fragments.
Identifier: FYPO:0004672
Synonyms: elongated inviable cell with fragmented nucleus; inviable elongated cell with fragmented nucleus during vegetative growth; lethal; elongated vegetative cell with fragmented nucleus
Parent terms: is a inviable elongated vegetative cell; is a fragmented nucleus during vegetative growth
Child terms with annotated genes: inviable elongated cell with fragmented nucleus and increased septum thickness (1); inviable elongated cell with fragmented nucleus and mitotic cell cycle arrest in interphase (3)
